Relations of Homo sapiens RANP1 in curated interaction databases, through Pathway Commons

RANP1 interacts with HUWE1 (BioGRID) [PMID 25147182]; PTCH1 (BioGRID) [PMID 26885983].